# cspg4

Organism: Homo sapiens
Source: Harmonizome dataset GeneRIF Biological Term Annotations
Set type: biological term
Association: gene-biological term associations from literature-supported statements describing functions of genes
Measurement: association by literature curation

chondroitin sulfate proteoglycan 4. A human melanoma-associated chondroitin sulfate proteoglycan plays a role in stabilizing cell-substratum interactions during early events of melanoma cell spreading on endothelial basement membranes. CSPG4 represents an integral membrane chondroitin sulfate proteoglycan expressed by human malignant melanoma cells. [provided by RefSeq, Jul 2008] (NCBI Entrez Gene Database, 1464)

Genes (3):
CHST11, CSPG4, SELP
